# Neuron Retina Mouse

Organism: Mus musculus
Source: Enrichr library CellMarker 2024
Set type: marker genes of a cell type
Resource: http://bio-bigdata.hrbmu.edu.cn/CellMarker/

Genes (22):
Slc32a1, Lhx1, Prok2, Men1, Avpr1a, Sst, Nms, Vgf, Vip, Cck, Rgs16, Penk, Slc17a6, Rorb, Dlk2, Gad2, Syt10, Drd1, Calb2, Gad1, Vipr2, Calb1
